Pathway: POLB-Dependent Long Patch Base Excision Repair
Species: Rattus norvegicus
Database: Reactome, Enrichment Map gene sets
Identifier: 10186489
Note: members projected from human orthologs

Genes (8):
Parp2, Adprs, Lig1, Polb, Parp1, Fen1, Apex1, Parg
